Organism: Homo sapiens
Source: ChEA3 tissue library, heart
Content: genes co-expressed with the factor in samples of this tissue

Co-expressed genes (300):
WDTC1, VIPR2, MAN2A2, LMO7, DENND2B, SUN2, PPP3CC, UMAD1, MPRIP, TAP1, GPR137B, AKTIP, GABARAPL1, HSPA12A, DCUN1D2, SUSD6, RIPOR1, FBXO31, NOMO2, KLC2, BEND7, SP110, TXNRD2, KIAA1614, IDS,
COG7, CALM1, LMLN, KRT8P12, CD59, IL15RA, MTRF1L, TMEM62, RP11-568K15.1, MROH1, CBY1, CYP2U1, FHL1, STARD13, GDE1, ANXA7, CARINH, SLC22A4, RAI2, NDUFV2, CCDC146, CDC42EP3, NXPE3, TNFAIP1, ATOSA,
RBM48, FGF14, LARP6, TECPR2, ELMO2, KIF1C, RAP1GAP2, TEKT4P2, EOLA1, INTS12, STEAP3, MMAA, CCDC32, CLCN6, PRKG1, MBD2, GSTM2, TEX261, TMEM9B, KCNJ8, WHR1, MOSMO, ANO1, ARL2BP, APIP,
RPTOR, LILRB2, PGAM2, EYA4, FGF7, IFNAR2, CYLD, OPLAH, AGAP2, NTNG2, BCLAF3, CASP1, ARHGEF25, FBXO27, SARM1, DOK3, P2RY8, VIPR1, TSLP, ZBED1, GK, L3MBTL2, PDE2A, COX20, DAGLA,
LILRB3, ZSWIM8, KCNQ1, AC145212.1, SLC35G2, FBXO25, ARIH2, GRIP2, LILRB4, TMEM63A, PER3, SLC2A4, HNRNPCP7, STUB1, ZHX3, IL12A, MRPL35, C6orf89, ARK2N, AGAP6, CRADD, EIF2B4, ZRANB1, SYNJ2BP, HMCN2,
BAHD1, EEF2K, JAKMIP3, DNAJC27, KLHL18, SYNM, COQ9, AKAP13, CCNQ, PLEKHM2, CCDC91, DLGAP4, NDRG2, RASGRF2, TACR2, MRPL46, AC097374.2, PELI3, PSMB9, CCM2L, BHMT2, ABCB8, DNM1P46, MIPEP, PDE4DIP,
CD38, FAM219B, ST6GALNAC6, AK1, LRRC37A16P, FAM151A, FAM120A, SCN3A, LILRB5, TK2, MTLN, VSTM4, CH17-5A7.1, ZNF341, VPS52, RPS2P32, PSMF1, ZFP41, CFAP70, PPP2R5B, NCKAP1L, VWA7, DHRS4, LTF, ITPRIPL2,
SMCO4, SLC25A51, MUC20, ADAMTSL5, FMO2, ZNF23, RBKS, NPIPP1, ACAA1, GALNT16, IGFBP7, YPEL3, ADAP2, FLACC1, RP11-159D12.5, MCOLN1, ZNF32, MFSD6, ADCY10P1, PDPK1, LSM1, PLB1, ZNF438, CTNS, LGALS9,
OS9, TYW3, PCBP3, KCNIP2, P2RX7, MST1R, AP4B1, SSPN, ROBO4, CTA-963H5.5, DEXI, ZNF717, NINJ2, MCTP2, RP11-274B21.2, SPAAR, GPS2, MCCC1, CYP4F12, RP4-631H13.6, EPN2, MYOM3, ROCK1, PLA2G15, DIRC3,
VXN, ATP6V0E2, EHHADH, CD33, METTL21EP, SP100, THTPA, ZNF410, JAG2, KIF9, MT1L, PRR16, PGPEP1L, RP11-274B21.3, DYRK3, RALGPS1, SIGLEC9, NSUN6, SEC16B, BRMS1L, RBFA, ZCCHC17, TBCE, NFIC, LILRA1,
FAM220A, CACNA2D3, APBB1IP, ZNF404, COQ10A, PITPNM2, NEURL4, RP11-384K6.6, MARCHF8, SMIM26, VWF, RRN3P3, JAZF1, SP140, SGMS2, IL15, CHN2, FOXN3, CTXND1, C6orf47, CD96, RP11-419C5.2, TICAM2, NDUFV2P1, OR7E38P,
POMT1, LILRA5, ANO5, TLR2, PIGB, KIAA0040, RNF185, RHBDL2, POLD4, SPTBN5, AMMECR1L, PSMD7, SLC25A16, NUDT7, SMTN, DISC1, VN1R2, NANOS1, KCND3, ELOA, GALNT11, CCPG1, CHL1, ZNF593, NDST2

Transcription factor: NPAS2 (neuronal PAS domain protein 2)
